Gene set: Striated Muscle Contraction (GO:0006941)
Species: Homo sapiens
Database: Enrichr library GO Biological Process 2026
Set type: genes annotated to a Gene Ontology biological process
Resource: http://www.geneontology.org/

Genes (106):
RPL36A, RPL10A, MYLK2, TNNI1, MYL2, RPLP0, RPL31, RPL35A, NOS1, RPL4, PGAM2, CHRNA1, RPL8, ARHGEF11, RPL24, RPL13A, RPL19, MYL4, RPL23, ATP1A2, RPL14, MYH8, ATP1B1, CHRNB1, RPL17,
CSRP3, RPL29, RPL5, MYH3, RPL27, CASQ2, RPL34, SCN3B, RPL10, TNNC2, MYH7, RPL39, CHRND, SCN4B, UBA52, KCNQ1, TNNC1, RPL36, RPL11, RPLP1, DMD, RYR1, GRK2, PIK3CA, MYH6,
ALDOA, STAC3, RPL7, TNNT1, TNNI2, RPL28, SCN5A, RYR3, RPL13, MYBPC3, TPM1, RPL35, CHRNE, SCN2B, RPL30, DTNA, SMPX, TNNT3, RPL32, RPL41, STAC, LMOD3, RCSD1, RPL7A, SCN1B,
RPL15, CHRNG, TCAP, MB, MYH14, TTN, RPLP2, RPL38, RPL18, STAC2, CCDC78, SLC8A1, TNNT2, JSRP1, RPL37A, RPL3L, RPL37, RYR2, RPL21, RPL9, RPL27A, KCNE5, KCNH2, RPL23A, KLHL41,
RPL12, TNNI3, RPL18A, MYL3, PVALEF, RPL6
